Set: biliary papillomatosis
Species: Homo sapiens
Database: Harmonizome dataset DISEASES Text-mining Gene-Disease Association Evidence Scores
Description: A biliary tract neoplasm characterized by multiple papillary tumors in the intrahepatic and/or extrahepatic biliary tree. (Human Disease Ontology, DOID_5468)
Set type: disease
Association: gene-disease associations from automated text-mining of biomedical literature
Measurement: association by text-mining

Genes (17):
- MUC2 (mucin 2, oligomeric mucus/gel-forming)
- MUC5B (mucin 5B, oligomeric mucus/gel-forming)
- MUC6 (mucin 6, oligomeric mucus/gel-forming (gene/pseudogene))
- MUC1 (mucin 1, cell surface associated)
- CDX2 (caudal type homeobox 2)
- KRT7 (keratin 7)
- PITX1 (paired like homeodomain 1)
- TP53 (tumor protein p53)
- KRT20 (keratin 20)
- NRAS (NRAS proto-oncogene, GTPase)
- KRAS (KRas proto-oncogene, GTPase)
- MIB1 (MIB E3 ubiquitin protein ligase 1)
- HRAS (HRas proto-oncogene, GTPase)
- KRT19 (keratin 19)
- ALPG (alkaline phosphatase, germ cell)
- ALPP (alkaline phosphatase, placental)
- ALPL (alkaline phosphatase, biomineralization associated)
